Organism: Homo sapiens
Source: Harmonizome dataset COMPARTMENTS Text-mining Protein Localization Evidence Scores
Set type: cellular component
Association: protein-cellular component associations from automated text-mining of biomedical literature
Measurement: association by text-mining

Genes (2):
- CMA1 (chymase 1)
- KITLG (KIT ligand)

Gene set: cytoplasmic scf ubiquitin ligase complex
A ubiquitin ligase complex, located in the cytoplasm, in which a cullin from the Cul1 subfamily and a RING domain protein form the catalytic core; substrate specificity is conferred by a Skp1 adaptor and an F-box protein. SCF complexes are involved in targeting proteins for degradation by the proteasome. The best characterized complexes are those from yeast and mammals (with core subunits named Cdc53/Cul1, Rbx1/Hrt1/Roc1). (Gene Ontology, GO_0043223)
